Gene set: CTCF epithelial cell of proximal tubule hg19
Species: Homo sapiens
Database: Enrichr library ENCODE TF ChIP-seq 2015
Set type: target genes near binding peaks of a transcription factor in ChIP experiments
Resource: http://genome.ucsc.edu/ENCODE/downloads.html

Genes (2051):
AAAS, AADAT, AANAT, AARS2, ABCA15P, ABCA17P, ABCA2, ABCA3, ABCB10, ABCB7, ABCC10, ABCD2, ABCD4, ABCE1, ABHD3, ABHD5, ABHD6, ABHD8, ABI1, ABLIM3, ABR, ACAD8, ACAT1, ACBD5, ACBD6,
ACCS, ACKR3, ACOT13, ACOX1, ACTL8, ACTR3C, ACYP2, ADAM17, ADAM32, ADAMTS1, ADAMTS17, ADCK5, ADD2, ADGRG3, ADISSP, ADORA2B, ADPGK, ADPRM, ADPRS, ADRM1, ADSS2, AFDN-DT, AFF1, AFMID, AGAP2-AS1,
AGFG1, AGMO, AGO1, AHCY, AHCYL1, AIMP2, AKR1A1, AKR1B1, ALAD, ALCAM, ALDH6A1, ALDH7A1, ALG10, ALG13, ALG5, ALKBH2, ALKBH5, ALOXE3, ALPL, AMDHD1, AMIGO3, ANK3, ANKH, ANKRD10, ANKRD17,
ANKRD18DP, ANKRD2, ANKRD20A11P, ANKRD20A5P, ANKRD31, ANKRD39, ANKRD44, ANKRD46, ANKRD52, ANKRD6, ANKRD63, ANKS6, ANO3, ANO6, ANP32B, ANTXR1, ANXA2P2, ANXA2R, ANXA7, AOX1, AP2A2, AP4B1, AP4E1, AP5M1, APBA3,
APBB1IP, APBB2, API5, APOBEC3F, APOO, AQR, ARB2A, ARFIP1, ARHGAP22, ARHGAP29, ARHGEF16, ARHGEF39, ARID5A, ARK2N, ARL4A, ARL8B, ARMC10, ARMC5, ARPC1A, ARPC3, ARSA, ARV1, ASAH1, ASB6, ASB8,
ASF1A, ASNS, ASNSD1, ATAD1, ATAD2B, ATG16L1, ATM, ATMIN, ATN1, ATOX1, ATP5ME, ATP5MJ, ATP6V0D1, ATP6V1D, ATP6V1G1, ATP6V1G2, ATP7A, ATP8B3, ATPAF2, ATXN1, ATXN3, ATXN7L1, AZI2, B3GALNT2, B3GALT4,
B3GLCT, B4GALNT1, B4GALT3, BACC1, BACE1, BACE2, BAG1, BAK1, BAMBI, BARX2, BATF2, BBS5, BCAS4, BCL2L1, BCL7C, BCRP2, BDH2, BECN1, BEND3, BICDL3P, BICRA, BIRC2, BIRC3, BKGD, BLM,
BMPR1B, BNIP1, BNIP3L, BOD1L1, BOLA3, BOLA3-DT, BOLL, BPGM, BRIX1, BRWD1, BTBD1, BTBD17, BTBD18, BTC, C15orf40, C1GALT1, C1orf115, C1orf210, C1orf220, C1orf52, C1QBP, C1QL4, C1R, C1RL, C1S,
C20orf96, C2CD3, C2CD4A, C2CD5, C2orf42, C5orf15, C6orf147, C6orf89, C8orf34, CA13, CAB39, CAB39L, CABCOCO1, CABP1, CADM1, CALB2, CALCRL, CALHM5, CAMK2D, CAMLG, CAMTA2, CAND1, CAPN1, CAPN5, CAPZA2,
CARD8, CARD8-AS1, CARM1, CARNMT1, CASP10, CASP2, CASP7, CATIP, CATSPER4, CATSPERD, CATSPERG, CATSPERT, CATSPERZ, CAV1, CBLL1, CBLN2, CBR4, CCBE1, CCDC127, CCDC142, CCDC144A, CCDC144BP, CCDC148, CCDC149, CCDC163,
CCDC175, CCDC184, CCDC59, CCDC6, CCDC63, CCDC69, CCDC7, CCDC83, CCDC88A, CCDC90B, CCND1, CCNG1, CCNL2, CCNYL1, CCPG1, CCZ1, CCZ1B, CD24, CD274, CD80, CD8A, CDC25B, CDC37L1, CDC42BPG, CDC42SE1,
CDC73, CDCA8, CDIPT, CDK11A, CDK11B, CDK17, CDK20, CDS2, CEBPA, CEBPB, CELF1, CELF5, CEMIP2, CENPA, CENPF, CEP104, CEP120, CEP135, CEP57L1, CERCAM, CERKL, CES3, CETN4P, CFAP126, CFAP206,
CFAP251, CFAP58, CFAP68, CFAP69, CFAP90, CFL1P1, CGB1, CGB2, CGRRF1, CHAC2, CHD1L, CHD9, CHGB, CHLSN, CHMP5, CIAO3, CIB2, CILK1, CIMIP2C, CISD3, CISH, CLCF1, CLDN1, CLDN6, CLGN,
CLOCK, CLTB, CLU, CLUHP3, CLUL1, CMPK1, CNIH1, CNNM1, CNNM3, COCH, COG2, COG3, COG8, COIL, COL21A1, COL6A4P1, COLEC11, COMMD2, COMMD6, COMTD1, COPS4, COPS8, COQ10A, COQ10B, COQ2,
CORO1C, COX15, COX6C, COX7B, COXFA4L3, CPAP, CPE, CPEB3, CPNE3, CPNE4, CPSF1, CRACR2A, CRB2, CRBN, CREB3L4, CREG2, CREM, CRLF3, CRYBB2P1, CSDE1, CSPP1, CSTF3, CT45A1, CT62, CUL5,
CUX1, CWF19L2, CX3CL1, CXCL2, CXCL3, CXorf58, CYB561D1, CYB5R4, CYP4V2, CYP7B1, CYREN, CYRIB, DAAM1, DAAM2, DAB2, DAGLA, DAPK3, DAZAP2, DBIL5P, DBNDD1, DCC, DCLRE1B, DCTN1, DCUN1D4, DDOST,
DDX18, DDX20, DDX46, DDX47, DDX6, DEF6, DEF8, DEFB1, DENND4B, DENND6B, DENR, DEPP1, DET1, DFFB, DGAT1, DGAT2, DGKD, DHRS13, DHX34, DHX8, DIP2B, DIRC3, DMAC2, DNAJB2, DNAJC11,
DNLZ, DNM1, DNMBP, DNMT3A, DNPH1, DOC2GP, DOCK6, DOP1A, DPEP3, DPH2, DPH7, DPP8, DPP9, DPY19L1, DPYSL3, DRC2, DTD1, DTWD2, DUSP11, DUT, DYNC2H1, DYNLL1, EARS2, ECD, ECHDC2,
ECI1, EDAR, EDN1, EEF2K, EFCAB13, EFHD1, EHD1, EHD2, EHD3, EI24, EID2, EID2B, EIF1B, EIF2B4, EIF2D, EIF2S1, EIF3G, EIF4EBP3, EIF5B, ELAPOR2, ELAVL4, ELL3, ELMOD2, ELOVL2, ELOVL7,
ELP6, EMC9, EML3, EML5, ENDOG, ENOSF1, EOGT, EOLA2, EP400, EPB41L2, EPB41L4A-AS1, EPCIP-AS1, EPDR1, EPHA1, EPHB1, EPRS1, ERBB3, ERCC6, ERLIN2, ERMN, ERMP1, ERP29, ESR1, ESS2, ETFDH,
ETS2, EXD1, EXD3, EXOC5, EXOG, EXOSC6, EXT2, EXTL3, F2R, F5, FA2H, FAAH2, FABP5, FADS1, FAF1, FAF2, FAM111A, FAM131C, FAM133B, FAM149B1, FAM162A, FAM171A2, FAM171B, FAM199X, FAM220A,
FAM221A, FAM222A, FAM225A, FAM225B, FAM241B, FAM3C, FAM43A, FAM47E-STBD1, FAM50B, FAM66B, FAM66C, FAM76A, FAM8A1, FANCI, FARS2, FASN, FBXL13, FBXL21P, FBXL9P, FBXO34, FBXO4, FBXO40, FBXO42, FBXO43, FBXO46,
FBXO6, FBXW5, FCHO2, FDX1, FGD6, FGFBP2, FGFR1, FHIP2A, FIBCD1, FIBP, FITM2, FKBP3, FLJ25363, FLJ33065, FLJ40852, FLJ43390, FLJ45983, FLNB, FLRT3, FLT3LG, FMC1, FNDC1, FNTB, FOXA3, FRA10AC1,
FRG1, FRMD4B, FRS3, FRY, FTSJ3, FUCA1, FUNDC1, FUT2BP, FUZ, FXN, FXR1, FXR2, FXYD7, FYTTD1, GAA, GABPB2, GALNT14, GALNT16, GALNT4, GAPVD1, GATA6, GATAD1, GBA1, GBA3, GCH1,
GCHFR, GDE1, GDF15, GDPD1, GDPD2, GEM, GEMIN4, GFM1, GGACT, GGCX, GGNBP1, GGT7, GHITM, GJC3, GLIPR1L1, GLIPR1L2, GLTP, GLUD2, GMFB, GMPS, GNAI1, GNAS, GNPTAB, GOLPH3L, GOLT1A,
GON7, GOSR1, GOT2, GPALPP1, GPATCH2, GPKOW, GPR156, GPR160, GPR3, GPR37L1, GPRC5A, GPRIN1, GPSM2, GRAMD1C, GRIA4, GRIK4, GRIN3B, GRK2, GRM1, GRPR, GSPT1, GSS, GSTA1, GSTA2, GSTA4,
GSTM1, GSTP1, GSTZ1, GTF2F1, GTF2H2C, GTF2H2C_2, GTF2I, GTPBP10, GTSE1, GTSE1-DT, GUCY1B1, GUCY2EP, GUK1, GULP1, GUSBP1, GUSBP4, GYG1, GYS1, H1-1, H3C2, H4C4, HACD1, HACL1, HADHA, HADHB,
HAPLN2, HAUS6, HAUS7, HAX1, HBQ1, HCG11, HDAC11, HDDC3, HEBP2, HECTD2, HECW2, HELQ, HEXB, HEXIM2, HIBADH, HIBCH, HIC1, HIF1AN, HINT1, HINT3, HIVEP3, HLCS, HM13, HMGB3P1, HMOX1,
HMSD, HNRNPK, HNRNPUL1, HOATZ, HOMER3, HOOK2, HOTAIRM1, HOXA1, HOXC10, HOXD10, HPD, HPS1, HROB, HS1BP3, HS3ST1, HSBP1L1, HSD17B11, HSD17B6, HSD3B7, HSPA2, HSPA4L, HSPH1, HTR1E, HTR7, HYAL3,
HYCC1, HYCC2, HYOU1, IARS1, IBA57, IER2, IER3, IFFO1, IFI27L2, IFI35, IFI6, IFIH1, IFITM2, IFT38, IFT46, IGBP1, IGF1, IKZF3, IL12A, IL18, IL1RAP, IL6R, ILF2, ILK, INKA2,
INO80D, INPP5E, INSIG2, INSYN2B, INTS1, INTS14, INTS3, IPO9, IQGAP2, IRAG1-AS1, IRAK2, IRAK4, IRF9, ISG15, ITGA1, ITGA10, ITGA3, ITGA6, ITGB3, ITM2C, IVNS1ABP, IWS1, IZUMO4, JADE1, JAK2,
KAT2B, KAT5, KAT6B, KATNA1, KATNBL1, KCNC1, KCNF1, KCNH1, KCNJ11, KCNJ5-AS1, KCNJ6, KCNK5, KCNT1, KCTD18, KCTD19, KCTD6, KCTD8, KDELR1, KDM1A, KDM3B, KHDC1, KHDRBS3, KHK, KIAA1191, KIAA1328,
KIF11, KIF12, KIF20B, KIF21A, KIF2A, KIFAP3, KIFBP, KITLG, KIZ, KLHL27, KLHL3, KRI1, KRT15, KRT20, KRT7, KRTAP1-1, KRTCAP2, KY, KYNU, LAMA3, LAMB2, LAMC3, LAMTOR1, LATS2, LBX2,
LCN10, LENG1, LIMK2, LIN54, LINC00240, LINC00254, LINC00466, LINC00482, LINC00574, LINC01465, LINC02389, LINC02716, LINC02875, LIX1, LMBR1L, LMBRD1, LMNB2, LMO1, LMTK2, LOC100125556, LOC100128071, LOC100128164, LOC100129480, LOC100129662, LOC100129931,
LOC100130581, LOC100130890, LOC100130950, LOC100130987, LOC100131060, LOC100131067, LOC100132273, LOC100132352, LOC100190940, LOC100268168, LOC100270804, LOC100272228, LOC100287042, LOC100288069, LOC100288181, LOC100288198, LOC100289561, LOC100293516, LOC100499194, LOC100499227, LOC100505478, LOC100505549, LOC100505658, LOC100505676, LOC100505795,
LOC100505826, LOC100506385, LOC100506474, LOC100506649, LOC100506746, LOC100506866, LOC100506874, LOC100507043, LOC100507246, LOC100507250, LOC100507373, LOC100616668, LOC100630918, LOC100630923, LOC100859930, LOC113230, LOC145783, LOC147804, LOC148413, LOC150776, LOC152217, LOC158572, LOC283050, LOC283104, LOC283194,
LOC284276, LOC284294, LOC284801, LOC285375, LOC285626, LOC285954, LOC286002, LOC286190, LOC286238, LOC338739, LOC340037, LOC340544, LOC386597, LOC388796, LOC388906, LOC389247, LOC389634, LOC401588, LOC402160, LOC439949, LOC440117, LOC440356, LOC440900, LOC63930, LOC643650,
LOC644246, LOC644838, LOC645431, LOC646278, LOC648691, LOC727710, LOC728066, LOC728084, LOC728723, LOC730102, LOC730668, LOC91450, LPGAT1, LPIN3, LRIF1, LRRC36, LRRC37A5P, LRRC42, LRRC4C, LRRC58, LRRC59, LRRC71, LRRC8C, LRRC8C-DT, LRRTM3,
LRRTM4, LSM11, LUC7L2, LXN, LYPD6, LYRM9, MACC1, MACROH2A2, MAIP1, MALL, MAML2, MAN2A2, MAN2C1, MAP2, MAP2K1, MAP2K7, MAP3K20, MAP3K5, MAP4K5, MAPK1, MAPK14, MAPK1IP1L, MAPK8IP3, MAPKAPK3, MAPKBP1,
MAPT, MARCHF5, MARCHF7, MARVELD2, MAST1, MAT2A, MAT2B, MATK, MB, MBD1, MBD2, MBTPS2, MCIDAS, MCM10, MCM3AP-AS1, MDC1, MDFIC, MDM2, MDP1, MEAF6, MED12L, MED17, MED23, MED4, MELTF,
MELTF-AS1, MEST, MESTIT1, METAP1, METTL25, METTL2A, METTL2B, METTL5, MGC2752, MGC72080, MICAL1, MICAL3, MIEN1, MIF4GD, MINDY2, MIPEP, MIR100HG, MIR130A, MIR1322, MIR138-1, MIR145, MIR152, MIR155HG, MIR1915, MIR197,
MIR22, MIR2277, MIR3148, MIR3185, MIR3188, MIR3199-1, MIR3199-2, MIR330, MIR3648-1, MIR3687, MIR3939, MIR449C, MIR4515, MIR4521, MIR4645, MIR4729, MIR663A, MIS18BP1, MISO1, MKNK2, MKS1, MLEC, MLLT10P1, MLLT11, MMAA,
MMACHC, MMP10, MMP14, MNAT1, MND1, MOB1A, MOB3A, MOB3B, MOGS, MORF4L2, MORN4, MPPED2, MPZL2, MREG, MRGPRF, MRPL12, MRPL17, MRPL23, MRPL34, MRPL38, MRPL39, MRPL42, MRPL55, MRPL58, MRPS2,
MRPS33, MS4A15, MT1DP, MTDH, MTERF1, MTHFD1L, MTHFS, MTMR6, MTMR9, MTNR1A, MTRES1, MUS81, MYBBP1A, MYBL1, MYC, MYH7B, MYLIP, MYO18A, MYO1B, MYO1D, MYO5B, MYRF, MYSM1, MZT2A, MZT2B,
N4BP2, N4BP2L2, NAA20, NAA80, NAAA, NABP2, NADK2, NAE1, NANS, NAPB, NBL1, NBN, NBPF10, NCBP2, NCBP3, NCEH1, NCKAP1, NCKAP5, NCKIPSD, NCMAP, NCOA3, NCOA4, NCOA5, NCOR1, NDST2,
NDST3, NDUFA6, NDUFA7, NDUFAB1, NDUFAF4, NDUFAF6, NDUFB10, NDUFB11, NDUFB3, NDUFB7, NDUFV1, NECAP2, NEDD4, NEFL, NEK5, NEURL2, NEURL3, NFKBIA, NFKBIL1, NFU1, NHLRC1, NID1, NIP7, NIPAL3, NKAPD1,
NKIRAS1, NLE1, NLRX1, NMB, NME1, NME1-NME2, NMT2, NMUR1, NOB1, NOC3L, NOL11, NOL7, NOL9, NOM1, NOP10, NOXA1, NPY1R, NR2C1, NR2F1-AS1, NR4A3, NRG2, NRTN, NSG2, NSMCE1, NSMCE4A,
NTAN1, NTHL1, NTRK2, NUCB1, NUCKS1, NUDCD2, NUDT17, NUFIP1, NUP107, NUP153, NUP43, NUS1, OAF, OAT, OCIAD2, OCRL, ODAD1, ODAD3, ODAD4, OLFML2A, OLFML3, OMA1, OPA1, OR2L13, OS9,
OSGEPL1, OTUD3, OVCA2, OXR1, OXTR, P2RX4, P4HA1, P4HTM, PABPC4, PAFAH2, PAGR1, PAH, PAIP2, PAK1, PAK6, PALM3, PANK2, PARK7, PARL, PARM1, PARP1, PARP14, PARP3, PAXBP1, PBLD,
PCCB, PCDH15, PCDHA1, PCDHA12, PCDHA2, PCDHA3, PCDHA4, PCDHA6, PCDHA8, PCDHAC1, PCDHB10, PCDHB13, PCDHB2, PCDHB5, PCDHB6, PCDHB7, PCDHGA11, PCDHGA12, PCDHGA2, PCDHGA4, PCDHGA9, PCDHGB1, PCDHGB7, PCDHGC3, PCGEM1,
PCGF5, PCNA, PCNX1, PCP4, PCSK5, PDCD11, PDE4A, PDGFD, PDGFRL, PDLIM1, PDRG1, PDS5A, PDS5B, PDSS2, PDZD9, PEG10, PELI2, PELO, PEX1, PF4V1, PFDN4, PGAM1, PGAP4, PHAX, PHF14,
PHKG1, PHLDA1, PHTF2, PIERCE2, PIGB, PIGC, PIGF, PIGH, PIGK, PIGO, PIH1D1, PIH1D2, PIK3IP1, PIN1, PINK1, PIP5K1C, PIPOX, PIR, PKIG, PKN3, PKNOX2, PLA2G4F, PLAGL2, PLCB3, PLEKHA8P1,
PLEKHH3, PLEKHJ1, PLGRKT, PLPP3, PLPP6, PLSCR3, PLXNB3, PMPCB, PMS2, PODNL1, POFUT1, POFUT3, POLDIP3, POLH, POLM, POLR1F, POLR2C, POLR2D, POLR2H, POLR2J, POLR2J3, POLR2J4, POLR3A, POLR3B, POLR3E,
POM121L2, POMK, POMT2, POP1, POU2AF3, POU2F1, PPA2, PPIB, PPIF, PPIH, PPIL4, PPIL6, PPM1F, PPP1CB, PPP1R14A, PPP1R21, PPP1R37, PPP1R9A, PPP2CB, PPP6C, PRAME, PRDM1, PRDM4, PRDX5, PRECSIT,
PRELID1, PRELID2, PRICKLE2, PRKAA1, PRKAB2, PRKAG1, PRKCG, PRKCQ, PRMT7, PRPF18, PRPF40B, PRPF6, PRPSAP1, PRR14, PRR23B, PRRC2C, PRSS30P, PRSS50, PSAT1, PSMB4, PSMB7, PSMC3IP, PSMC5, PSMD1, PSMD11,
PSMD3, PSMD6, PSMD8, PSMD9, PSME3, PSMG3, PSMG3-AS1, PSTPIP2, PTBP3, PTGER1, PTGS2, PTP4A1, PTPN18, PTPN9, PTPRE, PTPRK, PTPRM, PTPRU, PUM1, PUS7L, PXDC1, PXN, PXYLP1, PYGO2, PYROXD1,
QDPR, QRFP, QSER1, R3HCC1, RAB11A, RAB12, RAB14, RAB1A, RAB21, RAB24, RAB2B, RAB32, RAB3IP, RAB6A, RABGGTA, RAD1, RAD51D, RADIL, RAI1, RALGAPA1, RAPGEF3, RARS1, RASGEF1C, RBM10, RBM15B,
RBM17, RBM19, RBM34, RBM45, RBM48, RBM7, RBPJL, RCAN2, REEP5, REL-DT, RELT, REPS1, RERG, RETREG2, REX1BD, REXO2, RFESD, RFFL, RFK, RGMB, RGPD5, RGPD8, RGS20, RGS7BP, RGS9,
RHCG, RHOC, RHOJ, RHOT1, RHOT2, RIDA, RIIAD1, RINT1, RIOK1, RMDN1, RND1, RND3, RNF123, RNF135, RNF141, RNF144A, RNF146, RNF150, RNF152, RNF214, RNF215, RNF216, RNF216P1, RNF217-AS1, RNF224,
RNF39, RNF43, RNF7, RNLS, ROM1, ROR1, ROR2, RP9, RP9P, RPGR, RPIA, RPL10A, RPL11, RPL22L1, RPL23A, RPL23AP82, RPL26, RPL26L1, RPL36, RPL36A, RPL36A-HNRNPH2, RPL38, RPL5, RPLP0, RPP14,
RPP40, RPRM, RPS15, RPS19, RPS20, RPS28, RPS3A, RPS4X, RPSA, RRAGA, RRP1, RRP8, RRS1, RSAD1, RSBN1L, RSF1, RSL24D1, RSPH3, RSPH4A, RTN4R, RUBCN, RUFY2, RUFY4, RWDD3, RYBP,
SAAL1, SACK1D, SAE1, SAMD10, SAMD8, SARAF, SAXO5, SBK2, SCAF11, SCAF8, SCAI, SCAMP1, SCAP, SCARA5, SCARNA2, SCG2, SCGB1D2, SCN2A, SCN3A, SCNN1G, SCO1, SCO2, SCRN2, SDC1, SDHA,
SDHAP3, SEC14L1, SEC62, SECISBP2L, SELENOM, SELL, SEMA3C, SEMA3G, SEMA5B, SEMA6A, SEPTIN9, SERPINB1, SERPINE1, SETBP1, SETD1A, SETD6, SETDB1, SETDB2, SF3A3, SFI1, SGCE, SGCZ, SGK1, SGPL1, SGSM3,
SGTA, SH3BGRL3, SH3GL1, SH3GLB1, SH3PXD2A, SIDT1, SIPA1, SIRT4, SLC12A2, SLC12A5, SLC13A2, SLC14A2, SLC16A14, SLC16A9, SLC17A1, SLC19A2, SLC20A1, SLC22A17, SLC25A15, SLC25A18, SLC25A22, SLC25A37, SLC25A38, SLC25A4, SLC25A44,
SLC25A48, SLC25A5-AS1, SLC25A51, SLC27A2, SLC28A1, SLC29A3, SLC2A11, SLC30A4, SLC30A5, SLC31A2, SLC33A2, SLC35B2, SLC35B4, SLC35G2, SLC36A1, SLC37A2, SLC37A4, SLC38A11, SLC39A1, SLC44A3, SLC48A1, SLC5A10, SLC60A2, SLC61A1, SLC66A1LP,
SLC67A1-AS, SLC6A15, SLC7A6OS, SLC9A4, SMARCC2, SMARCD1, SMCO4, SMCP, SMIM12, SMIM13, SMIM29, SMIM7, SMIM8, SMPD2, SMPDL3B, SMTNL2, SNAPC5, SNAPIN, SNAR-G1, SNAR-G2, SNAR-H, SNAR-I, SNHG11, SNHG20, SNHG7,
SNORA17A, SNORA52, SNORD111B, SNORD1C, SNORD42B, SNORD50A, SNORD50B, SNRPD1, SNRPD3, SNRPE, SNX10, SNX13, SNX16, SNX17, SNX19, SNX2, SOAT1, SOCS2, SORL1, SPAST, SPATA20, SPATA2L, SPATA6L, SPECC1, SPECC1L,
SPEF1, SPEF2, SPG11, SPOCD1, SPOCK1, SPP1, SPRYD4, SPRYD7, SPTSSB, SREK1IP1, SRF, SRGAP1, SRGAP3, SRP9, SRRM3, SRRT, SRSF10, SRSF3, SRSF4, SRSF9, SRXN1, SSR3, ST13, ST3GAL5, ST6GALNAC2,
STAG1, STAG2, STAM2, STARD10, STAU2, STEAP1, STEAP1B, STEAP2, STIM2, STIP1, STK32A, STK4, STMP1, STOML1, STPG2, STRA8, STX16, STX16-NPEPL1, STXBP3, STYK1, SUFU, SUGCT, SUGT1P3, SULF2, SUPT3H,
SV2B, SVIL, SVIP, SWAP70, SYCE3, SYNM, SYS1, TAB1, TACR1, TADA1, TADA2B, TAF12, TAF1B, TAF1C, TAF1D, TAFA2, TAMM41, TARS2, TBC1D14, TBC1D2, TBC1D20, TBC1D9B, TBCA, TBPL1, TBX1,
TBX6, TCHP, TCN1, TCTN3, TDG, TDRD7, TDRKH, TEDC1, TEF, TEN1, TEN1-CDK3, TEX261, TFAM, TFIP11, TFPI2, TGFA, TGFBR2, TGM2, THAP2, THAP8, THEM6, THOC2, THOC5, THSD1P1, THSD7A,
THYN1, TIGD4, TIGD7, TIMCC, TIMM8B, TIMP2, TIPARP-AS1, TIPRL, TK1, TLCD1, TLE3, TLL2, TLR1, TLR10, TLR6, TM2D3, TM7SF3, TMBIM1, TMBIM4, TMBIM6, TMC4, TMC7, TMCO1, TMCO6, TMED1,
TMEM105, TMEM106A, TMEM106C, TMEM116, TMEM134, TMEM144, TMEM150A, TMEM170A, TMEM179B, TMEM18, TMEM184A, TMEM184C, TMEM205, TMEM208, TMEM219, TMEM221, TMEM230, TMEM242, TMEM243, TMEM255B, TMEM260, TMEM272, TMEM41B, TMEM44, TMEM51,
TMEM51-AS1, TMEM63A, TMEM65, TMOD4, TMT1B, TMTC4, TMX4, TNFRSF14, TNFRSF21, TNIK, TNIP2, TNR, TNS1, TOM1L1, TOMM20L, TOMM22, TOMM6, TOMM7, TONSL, TOR2A, TOR4A, TOX4, TP53, TP53BP2, TP53I11,
TP53RK, TPD52L1, TPGS2, TPH2, TPPP3, TPR, TPST1, TPTE2P1, TRAF3IP2, TRAF6, TRAM1, TRAPPC5, TRAPPC6A, TRHDE, TRIB3, TRIM41, TRIM47, TRMO, TRO, TRPC4AP, TSC2, TSC22D3, TSEN2, TSFM, TSLIG3C,
TSNAXIP1, TSPAN16, TSPAN6, TSSK3, TSSK6, TTC13, TTC32, TTC33, TTC39B, TTC4, TTC5, TTC7B, TTF2, TTLL4, TTPAL, TUBB2A, TUBBP5, TUBG1, TUBGCP5, TUBGCP6, TUFM, TWSG1, TXNRD1, TYSND1, U2AF1,
UBA6, UBA6-DT, UBAC1, UBASH3B, UBE2L6, UBE2O, UBE2Q2P1, UBE3D, UBFD1, UBQLN4, UBR7, UBTD2, UBXN2B, UBXN4, UFL1, ULK3, UNC79, UPK1B, UQCC2, UQCC6, UQCRC1, USP15, USP2, USP3, USP32,
USP42, USP53, USPL1, UTP25, UTP6, VEZT, VIM, VIRMA, VPS13C, VPS13D, VPS18, VPS25, VPS35L, VPS36, VPS37D, VPS4A, VPS8, VSIR, VTI1A, WDFY3-AS2, WDR33, WDR41, WDR70, WFDC10A, WIF1,
WIPF2, WRAP73, WRNIP1, XKR8, XPO5, XPR1, XTBD1, XYLB, YDJC, YKT6, YLPM1, YME1L1, YTHDC2, YTHDF2, ZBBX, ZBED11, ZBTB33, ZBTB39, ZBTB42, ZBTB45, ZC3H10, ZC3H12C, ZC3H13, ZC3H7A, ZC3H7B,
ZC4H2, ZCCHC4, ZCCHC9, ZDHHC1, ZDHHC18, ZDHHC5, ZDHHC6, ZEB2, ZFAND4, ZFAND6, ZFC3H1, ZFP36L1, ZFP64, ZNF114, ZNF140, ZNF180, ZNF202, ZNF212, ZNF219, ZNF221, ZNF256, ZNF266, ZNF268, ZNF280C, ZNF282,
ZNF3, ZNF337, ZNF34, ZNF341, ZNF346, ZNF354A, ZNF354B, ZNF384, ZNF398, ZNF416, ZNF417, ZNF425, ZNF490, ZNF502, ZNF548, ZNF554, ZNF555, ZNF559-ZNF177, ZNF568, ZNF585A, ZNF585B, ZNF589, ZNF593, ZNF594, ZNF607,
ZNF611, ZNF620, ZNF638, ZNF674, ZNF691, ZNF697, ZNF70, ZNF701, ZNF746, ZNF747, ZNF75A, ZNF761, ZNF765, ZNF767P, ZNF772, ZNF783, ZNF785, ZNF786, ZNF814, ZNF843, ZNF883, ZNHIT1, ZNHIT6, ZNRF2, ZRANB2,
ZSCAN12
